Gene group: Polycomb group complexes (PCG-C)
Species: Drosophila melanogaster
Database: FlyBase gene groups
Identifier: FBgg0000309
Child terms with annotated genes: Polycomb repressive complex 2, pcl variant (PRC2) (5); Polycomb repressive complex 1, su(z)2 variant (PRC1-VAR) (5); Polycomb repressive complex 1, psc variant (PRC1) (5); Pho repressive complex - phol variant (PHORC-L) (2); Polycomb repressive deubiquitinase complex (PR-DUB) (2); Polycomb repressive complex 2, jarid2-jing variant (PRC2-JJ) (6); Dring-associated factors complex (DRAF) (3); Pho repressive complex - pho variant (PHORC) (2)

Polycomb repressive complex 2, pcl variant (PRC2) (5):
- esc (extra sexcombs)
- Pcl (Polycomblike)
- Su(z)12 (Su(z)12)
- Caf1-55 (Chromatin assembly factor 1, p55 subunit)
- E(z) (Enhancer of zeste)

Polycomb repressive complex 1, su(z)2 variant (PRC1-VAR) (5):
Pc, ph-d, ph-p, Sce, Su(z)2

Polycomb repressive complex 1, psc variant (PRC1) (5):
ph-d ph-p Pc Psc Sce

Pho repressive complex - phol variant (PHORC-L) (2):
phol Sfmbt

Polycomb repressive deubiquitinase complex (PR-DUB) (2):
Asx, caly

Polycomb repressive complex 2, jarid2-jing variant (PRC2-JJ) (6):
Caf1-55, E(z), esc, Jarid2, jing, Su(z)12

Dring-associated factors complex (DRAF) (3):
- Kdm2 (Lysine demethylase 2)
- Psc (Posterior sex combs)
- Sce (Sex combs extra)

Pho repressive complex - pho variant (PHORC) (2):
pho, Sfmbt
